MIR429 (Homo sapiens): relations recorded in curated interaction databases

MIR429 interacts with AIMP2 (BioGRID) [PMID 28431233]; APOBEC3B (BioGRID) [PMID 28431233]; AQR (BioGRID) [PMID 28431233]; ATF1 (BioGRID) [PMID 28431233]; C1QBP (BioGRID) [PMID 28431233]; CDC5L (BioGRID) [PMID 28431233]; DARS1 (BioGRID) [PMID 28431233]; DDX1 (BioGRID) [PMID 28431233]; DDX21 (BioGRID) [PMID 28431233]; DDX23 (BioGRID) [PMID 28431233]; DDX3X (BioGRID) [PMID 28431233]; DHX36 (BioGRID) [PMID 28431233]; DHX37 (BioGRID) [PMID 28431233]; EIF2AK2 (BioGRID) [PMID 28431233]; EPRS1 (BioGRID) [PMID 28431233]; FUS (BioGRID) [PMID 28431233]; G3BP2 (BioGRID) [PMID 28431233]; HNRNPA0 (BioGRID) [PMID 28431233]; HNRNPA1 (BioGRID) [PMID 28431233]; HNRNPA2B1 (BioGRID) [PMID 28431233]; HNRNPA3 (BioGRID) [PMID 28431233]; HNRNPF (BioGRID) [PMID 28431233]; HNRNPH1 (BioGRID) [PMID 28431233]; HNRNPH2 (BioGRID) [PMID 28431233]; HNRNPH3 (BioGRID) [PMID 28431233].
MIR429 interacts with HNRNPK (BioGRID) [PMID 28431233]; HNRNPL (BioGRID) [PMID 28431233]; HNRNPM (BioGRID) [PMID 28431233]; HNRNPR (BioGRID) [PMID 28431233]; IGF2BP1 (BioGRID) [PMID 28431233]; IGF2BP2 (BioGRID) [PMID 28431233]; IGF2BP3 (BioGRID) [PMID 28431233]; KARS1 (BioGRID) [PMID 28431233]; KNOP1 (BioGRID) [PMID 28431233]; LARP7 (BioGRID) [PMID 28431233]; LIN28A (BioGRID) [PMID 28431233]; LIN28B (BioGRID) [PMID 28431233]; LRPPRC (BioGRID) [PMID 28431233]; MARS1 (BioGRID) [PMID 28431233]; MATR3 (BioGRID) [PMID 28431233]; MYEF2 (BioGRID) [PMID 28431233]; NOL6 (BioGRID) [PMID 28431233]; NONO (BioGRID) [PMID 28431233]; NUDT21 (BioGRID) [PMID 28431233]; PDCD11 (BioGRID) [PMID 28431233]; PTBP1 (BioGRID) [PMID 28431233]; PTBP3 (BioGRID) [PMID 28431233]; PUF60 (BioGRID) [PMID 28431233]; PURA (BioGRID) [PMID 28431233]; RARS1 (BioGRID) [PMID 28431233].
MIR429 interacts with RBFOX2 (BioGRID) [PMID 28431233]; RBM14 (BioGRID) [PMID 28431233]; RBM14-RBM4 (BioGRID) [PMID 28431233]; RBM4 (BioGRID) [PMID 28431233]; RTCA (BioGRID) [PMID 28431233]; RTCB (BioGRID) [PMID 28431233]; SF3A3 (BioGRID) [PMID 28431233]; SF3B1 (BioGRID) [PMID 28431233]; SF3B2 (BioGRID) [PMID 28431233]; SF3B3 (BioGRID) [PMID 28431233]; SF3B4 (BioGRID) [PMID 28431233]; SFPQ (BioGRID) [PMID 28431233]; SPOUT1 (BioGRID) [PMID 28431233]; STRBP (BioGRID) [PMID 28431233]; SUGP2 (BioGRID) [PMID 28431233]; SYNCRIP (BioGRID) [PMID 28431233]; TAF15 (BioGRID) [PMID 28431233]; TRA2A (BioGRID) [PMID 28431233]; TRA2B (BioGRID) [PMID 28431233]; U2SURP (BioGRID) [PMID 28431233]; UPF1 (BioGRID) [PMID 28431233]; UTP20 (BioGRID) [PMID 28431233]; XRN1 (BioGRID) [PMID 28431233]; YBX1 (BioGRID) [PMID 28431233]; YBX2 (BioGRID) [PMID 28431233].
MIR429 interacts with YBX3 (BioGRID) [PMID 28431233]; ZNF346 (BioGRID) [PMID 28431233].